Organism: Homo sapiens
Source: miEAA, NPInter mature

microRNAs (114):
hsa-miR-548j-5p, hsa-miR-32-3p, hsa-miR-199b-3p, hsa-miR-1324, hsa-miR-1825, hsa-miR-330-3p, hsa-miR-548v, hsa-miR-665, hsa-miR-3121-3p, hsa-miR-320b, hsa-miR-1261, hsa-miR-4268, hsa-miR-584-5p, hsa-miR-101-3p, hsa-miR-16-2-3p, hsa-miR-590-3p, hsa-miR-3164, hsa-miR-3143, hsa-miR-3139, hsa-miR-548c-3p, hsa-miR-1301-3p, hsa-miR-3171, hsa-miR-455-3p, hsa-miR-1264, hsa-miR-571,
hsa-miR-4254, hsa-miR-654-3p, hsa-miR-646, hsa-miR-302f, hsa-miR-28-3p, hsa-miR-320c, hsa-miR-145-3p, hsa-miR-3153, hsa-miR-29a-3p, hsa-miR-320a-3p, hsa-miR-4291, hsa-miR-218-2-3p, hsa-miR-197-3p, hsa-miR-19a-3p, hsa-miR-580-3p, hsa-miR-199a-3p, hsa-miR-376a-3p, hsa-miR-195-3p, hsa-miR-512-3p, hsa-miR-4310, hsa-miR-2115-3p, hsa-miR-2113, hsa-miR-539-5p, hsa-miR-575, hsa-miR-556-3p,
hsa-miR-410-3p, hsa-miR-488-3p, hsa-miR-708-3p, hsa-miR-1282, hsa-miR-320d, hsa-miR-551b-3p, hsa-miR-22-3p, hsa-miR-511-5p, hsa-miR-889-3p, hsa-miR-548t-5p, hsa-miR-302a-3p, hsa-miR-942-5p, hsa-miR-1276, hsa-miR-105-3p, hsa-miR-182-3p, hsa-miR-19b-1-5p, hsa-miR-21-3p, hsa-miR-2053, hsa-miR-1207-3p, hsa-miR-4311, hsa-miR-4305, hsa-miR-4251, hsa-miR-487a-3p, hsa-miR-376b-3p, hsa-miR-377-3p,
hsa-miR-9-3p, hsa-miR-371a-3p, hsa-miR-219a-1-3p, hsa-miR-940, hsa-miR-154-3p, hsa-miR-4255, hsa-miR-10b-3p, hsa-miR-4302, hsa-miR-513a-3p, hsa-miR-616-3p, hsa-miR-1202, hsa-miR-26b-3p, hsa-miR-4276, hsa-miR-365a-3p, hsa-miR-136-3p, hsa-miR-3065-3p, hsa-miR-373-3p, hsa-miR-659-3p, hsa-miR-568, hsa-miR-3123, hsa-miR-409-3p, hsa-miR-4318, hsa-miR-367-3p, hsa-miR-3140-3p, hsa-miR-34a-3p,
hsa-miR-576-3p, hsa-miR-3160-3p, hsa-miR-548d-3p, hsa-miR-626, hsa-miR-138-2-3p, hsa-miR-3163, hsa-miR-651-5p, hsa-miR-888-3p, hsa-miR-4275, hsa-miR-499a-3p, hsa-miR-338-3p, hsa-miR-1290, hsa-miR-3180-3p, hsa-miR-2116-3p

microRNA set: CCDC152
